GO term: xenobiotic transmembrane transporter activity
Species: Candida dubliniensis CD36
Database: Gene Ontology annotations
Description: Enables the directed movement of a xenobiotic from one side of a membrane to the other. A xenobiotic is a compound foreign to the organism exposed to it. It may be synthesized by another organism (like ampicilin) or it can be a synthetic chemical.
Identifier: GO:0042910
Parent terms: is a transmembrane transporter activity
Aspect: molecular function
Evidence codes: IEA electronic annotation

Genes annotated directly: enables, IEA (5):
CD36_00780, CD36_15500, CD36_35440, MDR1, MTE1
